Organism: Homo sapiens
Source: Orphanet rare diseases and associated genes

Associated genes (2):
- SLC25A46 (solute carrier family 25 member 46): disease-causing germline mutation(s) (loss of function), PMID:26168012
- MFN2 (mitofusin 2): disease-causing germline mutation(s), PMID:16437557

Disease: Hereditary motor and sensory neuropathy type 6
A rare axonal hereditary motor and sensory neuropathy disease characterized by progressive, peripheral, axonal sensorimotor neuropathy (of variable severity), affecting predominantly the distal lower limbs, associated with progressive, variably severe, optic atrophy, which frequently leads to visual loss. Patients typically present distal limb muscle weakness and atrophy, hypo/areflexia, foot deformities, poor visual acuity (often with a central scotoma), nystagmus, and reduced peripheral and nocturnal vision. Additional reported manifestations include sensorineural hearing loss, major joint contractures, anosmia, scoliosis/lumbar hyperlordosis, cognitive impairment and vocal cord paresis.
Identifier: ORPHA:90120
Parent terms: is a Autosomal recessive axonal hereditary motor and sensory neuropathy; is a Autosomal dominant hereditary axonal motor and sensory neuropathy
